# RNA (guanine-N7)-methylation

Organism: Dictyostelium discoideum
Source: Gene Ontology annotations
Aspect: biological process
Evidence codes: IBA biological aspect of ancestor; IEA electronic annotation

The addition of a methyl group to the N7 atom in the base portion of a guanine nucleotide residue in an RNA molecule.

Genes annotated directly (3):
- DDB_G0268718 (hypothetical protein): involved in, IBA
- wdr4 (WD40 repeat-containing protein): involved in, IEA
- mettl1 (tRNA -methyltransferase): involved in, IBA

Further genes annotated to more specific terms (3):
- DDB_G0269722 (hypothetical protein)
- DDB_G0278479 (hypothetical protein)
- DDB_G0288673 (hypothetical protein)

Identifier: GO:0036265
Parent terms: is a RNA methylation
Child terms with annotated genes: rRNA (guanine-N7)-methylation (1); tRNA (guanine-N7)-methylation (3); RNA 5'-cap (guanine-N7)-methylation (2)
